Organism: Homo sapiens
Source: Enrichr library PFOCR Pathways 2023
Set type: genes read from a pathway figure of a published paper
Resource: https://pfocr.wikipathways.org/

Genes (9):
- EGF (epidermal growth factor)
- EGFR (epidermal growth factor receptor)
- HGF (hepatocyte growth factor)
- MMP2 (matrix metallopeptidase 2)
- PAK4 (p21 (RAC1) activated kinase 4)
- SMAD2 (SMAD family member 2)
- SMAD3 (SMAD family member 3)
- SMAD4 (SMAD family member 4)
- TGFB1 (transforming growth factor beta 1)

Set: PMC4716033 F2
Study: PMC4716033
